# TORC1 signaling

Organism: Sus scrofa
Source: Gene Ontology annotations
Aspect: biological process
Evidence codes: IBA biological aspect of ancestor; IEA electronic annotation

A series of intracellular molecular signals mediated by TORC1; TOR (target of rapamycin) in complex with at least Raptor (regulatory-associated protein of TOR), or orthologs of, and other signaling components.

Genes annotated directly (4):
- CARD11 (caspase recruitment domain family member 11): involved in, IEA
- RPTOR (regulatory associated protein of MTOR complex 1): involved in, IBA; IEA
- MLST8 (MTOR associated protein, LST8 homolog): involved in, IEA
- MTOR (mechanistic target of rapamycin kinase): involved in, IBA; IEA

Genes annotated directly: involved in, IBA (6):
RPS6KA5, RPS6KA2, RPS6KA6, RPS6KA4, RPS6KB2, RPS6KB1

Identifier: GO:0038202
Synonyms: TORC1 signal transduction
Parent terms: is a TOR signaling
